Set: bladder cancer
Species: Homo sapiens
Database: Harmonizome dataset GAD Gene-Disease Associations
Description: An urinary system cancer that results_in malignant growth located_in the urinary bladder. (Human Disease Ontology, DOID_11054)
Set type: disease
Association: gene-disease associations curated from genetic association studies
Measurement: genetic association by data aggregation from genome-wide association and other genetic association studies

Genes (519):
CASP8 CTSH ATM IRF1 SCARB1 RAD51D CDKN1B LDLR BCL2L1 NR1H4 HSD17B1 PTGS2 POLD3 ESR2 ANKK1 CDK7 MET SEPTIN2 LPL EXO1 CCR5 CYP24A1 FAS CGA NPAT
DHFR MLH3 PTH SLC6A18 PRKDC DRD2 OPRM1 ALAD TP53 GPX4 LMOD1 DNAJC18 IL13 CASP9 RERG DDB2 MMP9 CALCR XRCC2 BIRC3 ZNF350 ADH1C IRF3 SELENOF NQO2
POLQ PLA2G2A PIN1 RGS17 FBXW7 TFF1 VEGFA H19 TFRC MSH6 VPS26A IL1B ERCC5 FOXC1 CHEK2 BRCA1 POLH RFC1 CYP1B1 MBD2 WDFY4 FLACC1 IFNG CYBA ALOX12
PCNA POLL CD4 MBD4 CYP17A1 GHR IGF1R PPP1R13L SCUBE2 TP53I3 ERCC6 AKT3 CETP OGG1 IL2 BAX CCND3 RPA2 OPRD1 SLC11A1 PSCA SHMT1 NOS3 XRCC3 UGT1A
GATA3 IL12B CR1 IL4R IL1RN RFC2 MUC5B CYP2E1 MMP1 XRCC5 AHRR SOD3 IRS2 CDK4 TDG CDK6 SOAT2 GGH RAD54L ARVCF SEC14L2 SLC6A3 CD80 ABCC2 MMP7
SAT2 PARP4 IL10RA UNG FANCC PIM1 IL9R IL6 HIF1AN TP63 TERT AIMP2 RAG1 TCTA APC ALDH1L1 RPA3 CCND1 TYMS CYP7B1 FANCG HAO2 CRP DRD1 SULT1A2
ABCC4 EDN1 MDM2 IGFBP6 ERCC3 FANCA CX3CR1 PMS1 POLR2F APAF1 MSR1 ACE SLC23A1 POT1 NQO1 TLR4 FGFR3 POLM ESR1 CYP3A5 POLR2H KRT23 XRCC6 RAD52 RPS6KA5
COL18A1 XBP1 COASY CDC25A IL10 BRCA2 CYP7A1 NCF2 ENG RAD23B TNKS RECQL4 H2AX APEX1 MYH7B APOA2 CDK5 CYBB EGFR CCDC97 POLD1 ABCA5 RAC1 CTNNB1 FOS
MMP3 GSTP1 WRAP53 NAT2 ALOX5 CD40 TNFRSF1A RET RGS6 CBR3 POLR2B CYP19A1 SELENOP ERCC8 CAV1 NINJ1 CASP3 LIPC MTR CYP2A13 IGFBP2 LTA AKR1C3 MLH1 N4BP2L1
BHMT AURKA PTEN EPHX2 PHB1 POLD2 POLE FANCD2 POLG POLE2 POLI RXRB GSK3B CAT RAD51C IL6R AMACR HSPB8 NBN POLR2E ABCG8 MEST CYP3A7 AXIN2 SRA1
MPO RPA4 RAB15 MX1 MAOA NOS2 RUNX3 XPC SELE POLB TERF1 GSTZ1 RGS2 TERF2 CCNA2 CFH FASLG LIG1 RAD50 EPHX1 ZNF230 PMS2 NFKBIE RNASEL CXCL8
NICN1 HADHA HTR1D LRP6 TGFB1 GSTT1 PON1 ARNT IL15RA CCNH ABCA1 TNFRSF10A JAK3 DHDH CBS SULT1A1 POLR2A MPG RFC3 PPARG CDC25B LIG4 CCL2 ENPP1 RXRA
INSR IL15 PLK1 SLC2A1 WRN NAT1 RHEB POLR2C UGT2B7 SLC23A2 POLK POLR2J C11orf65 XRCC1 ICAM1 NFKB1 TGM1 CASP10 BCR MPDU1 GNAS TNF CSF3 ERCC1 GPX2
HRAS LEP CD86 MASP1 MIR155HG DRD4 CYP2D6 SLC30A4 RFC4 APOB ZFPM1 ERCC2 FUT7 AR SLAMF1 TTC6 CCL5 ALDH2 AHR XK SSTR3 CDKN1C TSPO MYC MTRR
GNB3 HMOX1 TEP1 IFNGR1 CDKN2A MYNN SMO HSD3B2 MYBL2 CTLA4 MRE11 MATR3 STK11 LEPR GPX3 SFTPD BIRC2 SOD1 CYP3A4 GSTA1 GSTA4 POLR2K UCP3 TXNRD2 TGFBR1
TYR EGF IFNAR2 AKR1C4 REV3L IGFBP1 GSTM3 RGS5 ALOX15 CCR3 CSF2 IL12A CASR RPA1 GPX1 PTGS1 CDC25C APOA4 VDR LCAT POLRMT TNIP1 UGT1A7 MSH2 LRPAP1
BLM CHRNA3 SHBG STAT1 CYP1A1 MUTYH LRP5 IL1A TFF3 KRAS ERBB2 NCOA3 IGF1 PTCH2 RB1CC1 ANKRD62P1-PARP4P3 IGF2 COMT HMGCR DIO1 OCA2 IGF2-AS CYP2A6 ABCA6 IL4
HSD17B2 TSC2 CBR1 VCAM1 XPA CD81 BAK1 CDKN1A SLC30A1 CTH DDX20 ABCB11 LIG3 RFC5 IFI27 MYO5A IL3 MBL2 ERCC4 PARP3 CTSB TACC3 ARHGDIB SOD2 CLPTM1L
GC IL7R LMO2 CHEK1 IGFBP3 ABCA7 METTL1 EZR P2RX7 BRIP1 LITAF IGF2R MGMT PGR PCTP CD14 AKR1A1 BARD1 GSTM1 FZD7 CSF1R NUBP2 TLR2 CYP1A2 POLR1G
MTHFR MSH3 RAD51 SLC39A2 BPI XRCC4 POLA2 CCNE1 ROS1 IRS1 TSG101 CDH1 POLR2D FCGR2A ABCB1 APOE IGFBP5 SLC4A2 GRPR PLA2G6 FUT2 MTHFD2 UGT1A4 CYP2C19 IFNGR2
RMDN2 SLC2A4 CYP2C9 PAK6 AKT1 ATP1B2 HUS1 CSTF1 PARP1 HTR1B B9D2 GDF15 SLC19A1 NOD2 EFNB3 CCKAR HSD3B1 HSD17B4 HFE
